Gene set: N6-methyladenosine-containing RNA reader activity
Species: Homo sapiens
Database: Harmonizome dataset GO Molecular Function Annotations 2025
Link: http://amigo.geneontology.org/amigo/term/GO:1990247
Set type: molecular function
Association: gene-molecular function associations from curated gene annotations
Measurement: association by literature curation

Genes (12):
FMR1, HNRNPA2B1, HNRNPC, IGF2BP1, IGF2BP2, IGF2BP3, RBM33, YTHDC1, YTHDC2, YTHDF1, YTHDF2, YTHDF3
